PE(20:4(8Z,11Z,14Z,17Z)/P-18:1(11Z))
Homo sapiens, Harmonizome dataset HMDB Metabolites of Enzymes

Link: http://www.hmdb.ca/metabolites/HMDB09446
Set type: metabolite
Association: protein-metabolite associations by manual literature curation
Measurement: association by literature curation

Genes (42):
- ABHD4 (abhydrolase domain containing 4, N-acyl phospholipase B)
- ATP10A (ATPase phospholipid transporting 10A (putative))
- ATP10B (ATPase phospholipid transporting 10B (putative))
- ATP10D (ATPase phospholipid transporting 10D (putative))
- ATP11A (ATPase phospholipid transporting 11A)
- ATP11B (ATPase phospholipid transporting 11B (putative))
- ATP11C (ATPase phospholipid transporting 11C (ATP11C blood group))
- ATP8A1 (ATPase phospholipid transporting 8A1)
- ATP8A2 (ATPase phospholipid transporting 8A2)
- ATP8B1 (ATPase phospholipid transporting 8B1)
- ATP8B2 (ATPase phospholipid transporting 8B2)
- ATP8B3 (ATPase phospholipid transporting 8B3)
- ATP8B4 (ATPase phospholipid transporting 8B4 (putative))
- ATP9A (ATPase phospholipid transporting 9A)
- CEPT1 (choline/ethanolamine phosphotransferase 1)
- NAPEPLD (N-acyl phosphatidylethanolamine phospholipase D)
- PEBP1 (phosphatidylethanolamine binding protein 1)
- PEBP4 (phosphatidylethanolamine binding protein 4)
- PEMT (phosphatidylethanolamine N-methyltransferase)
- PISD (phosphatidylserine decarboxylase)
- PLA2G10 (phospholipase A2 group X)
- PLA2G12B (phospholipase A2 group XIIB)
- PLA2G1B (phospholipase A2 group IB)
- PLA2G2D (phospholipase A2 group IID)
- PLA2G2E (phospholipase A2 group IIE)
- PLA2G2F (phospholipase A2 group IIF)
- PLA2G3 (phospholipase A2 group III)
- PLA2G4A (phospholipase A2 group IVA)
- PLA2G4B (phospholipase A2 group IVB)
- PLA2G5 (phospholipase A2 group V)
- PLA2G6 (phospholipase A2 group VI)
- PLD1 (phospholipase D1)
- PLD2 (phospholipase D2)
- PLD3 (phospholipase D family member 3)
- PLD4 (phospholipase D family member 4)
- PLSCR1 (phospholipid scramblase 1)
- PLSCR2 (phospholipid scramblase 2)
- PLSCR3 (phospholipid scramblase 3)
- PLSCR4 (phospholipid scramblase 4)
- PLSCR5 (phospholipid scramblase family member 5)
- PLTP (phospholipid transfer protein)
- SELENOI (selenoprotein I)
